# follicle-stimulating hormone complex

Organism: Sus scrofa
Source: Gene Ontology annotations
Aspect: cellular component
Evidence codes: IBA biological aspect of ancestor; IEA electronic annotation; ISS sequence or structural similarity

A gonadotrophic glycoprotein hormone secreted, in mammals, by the anterior pituitary gland; consists of alpha and beta subunits, the latter of which confers hormonal specificity.

Genes annotated directly (2):
- CGA (glycoprotein hormones, alpha polypeptide): part of, ISS; IBA
- FSHB (follicle stimulating hormone subunit beta): part of, ISS; IEA

Identifier: GO:0016914
Synonyms: follicle stimulating hormone complex; FSH complex
Parent terms: is a pituitary gonadotropin complex
